Organism: Homo sapiens
Source: miEAA, miRTarBase mature

microRNAs (1):
- hsa-miR-335-5p

microRNA set: NKAIN2
